Organism: Homo sapiens
Source: GenCC gene-disease validity submissions

Genes (1):
- PRPS1 (phosphoribosyl pyrophosphate synthetase 1): strong (x-linked, Labcorp Genetics (formerly Invitae)) PMID:8498830 PMID:17701896; supportive (x-linked, Orphanet) PMID:20301738; definitive (x-linked, G2P)

Disease: Arts syndrome
Identifier: MONDO:0010533
